Organism: Xenopus tropicalis
Source: Alliance of Genome Resources disease annotations
Evidence codes: IEA electronic annotation

Associated genes (1):
- rps28 (ribosomal protein S28): implicated via orthology, IEA based on RPS28 (Hsa)

Disease: Diamond-Blackfan anemia 15 with mandibulofacial dysostosis
A Diamond-Blackfan anemia characterized by Diamond-Blackfan anemia and mandibulofacial dysostosis (micrognathia, downslanting palpebral fissures, submucosal cleft palate or bifid uvula, and malar hypoplasia) that has material basis in heterozygous mutation in the RPS28 gene on chromosome 19p13.2.
Identifier: DOID:0111894
Synonyms: DBA15; RPS28-RELATED CONDITION
Parent terms: is a autosomal dominant disease; is a Diamond-Blackfan anemia; is a Mandibulofacial Dysostosis
